Disease: exostosis
Species: Mus musculus
Database: Alliance of Genome Resources disease annotations
Description: A hyperostosis that involves formation of new bone on the surface of preexisting bone.
Identifier: DOID:203
Synonyms: bony outgrowth; exostoses; orbital exostosis; swimmer's exostosis
Parent terms: is a hyperostosis
Child terms with annotated genes: hereditary multiple exostoses (6)
Evidence codes: IEA electronic annotation

Associated genes (2):
- Gh (growth hormone): marker via orthology, IEA based on Gh1 (Rno)
- Igf1 (insulin-like growth factor 1): marker via orthology, IEA based on Igf1 (Rno)

Further genes annotated to more specific terms (6):
- Extl3 (exostosin-like glycosyltransferase 3)
- Pth1r (parathyroid hormone 1 receptor)
- Ptpn11 (protein tyrosine phosphatase, non-receptor type 11)
- Ext1 (exostosin glycosyltransferase 1)
- Extl1 (exostosin-like glycosyltransferase 1)
- Ext2 (exostosin glycosyltransferase 2)
